# Overweight

Organism: Homo sapiens
Source: DisGeNET, all sources
Class: Finding

Score 0.3 or more (1):
- LEPR (leptin receptor)

Score 0.1 to 0.3 (26):
- ACADVL (acyl-CoA dehydrogenase very long chain)
- BBS1 (Bardet-Biedl syndrome 1)
- BLK (BLK proto-oncogene, Src family tyrosine kinase)
- CEL (carboxyl ester lipase)
- GCK (glucokinase)
- HNF4A (hepatocyte nuclear factor 4 alpha)
- IGSF1 (immunoglobulin superfamily member 1)
- INS (insulin)
- PDX1 (pancreatic and duodenal homeobox 1)
- KCNJ11 (potassium inwardly rectifying channel subfamily J member 11)
- NEUROD1 (neuronal differentiation 1)
- PAX4 (paired box 4)
- PPP3CA (protein phosphatase 3 catalytic subunit alpha)
- ABCC8 (ATP binding cassette subfamily C member 8)
- HNF1A (HNF1 homeobox A)
- KLF11 (KLF transcription factor 11)
- AP4M1 (adaptor related protein complex 4 subunit mu 1)
- TRIP4 (thyroid hormone receptor interactor 4)
- AP4B1 (adaptor related protein complex 4 subunit beta 1)
- AP4S1 (adaptor related protein complex 4 subunit sigma 1)
- AP4E1 (adaptor related protein complex 4 subunit epsilon 1)
- APPL1 (adaptor protein, phosphotyrosine interacting with PH domain and leucine zipper 1)
- HDAC8 (histone deacetylase 8)
- THOC2 (THO complex subunit 2)
- CFAP418 (cilia and flagella associated protein 418)
- ZDHHC24 (zDHHC palmitoyltransferase 24)

UMLS: C0497406
